Organism: Drosophila melanogaster
Source: Gene Ontology annotations
Aspect: biological process
Evidence codes: IBA biological aspect of ancestor; ISS sequence or structural similarity

Genes annotated directly (1):
- frc (fringe connection): involved in, IBA

Genes annotated directly: involved in, ISS (4):
CG5281, CG8195, CG42322, Tango9

Further genes annotated to more specific terms (7):
- senju (senju)
- CG14971 (uncharacterized protein)
- Ugalt (UDP-galactose transporter)
- CG14511 (uncharacterized protein)
- Efr (ER GDP-fucose transporter)
- meigo (medial glomeruli)
- nac (neuronally altered carbohydrate)

GO term: nucleotide-sugar transmembrane transport
The directed movement of nucleotide-sugars into, out of or within a cell, or between cells, by means of some agent such as a transporter or pore. Nucleotide-sugars are any nucleotide in which the distal phosphoric residue of a nucleoside 5'-diphosphate is in glycosidic linkage with a monosaccharide or monosaccharide derivative.
Identifier: GO:0015780
Parent terms: is a organophosphate ester transport; is a nucleobase-containing compound transport; is a transmembrane transport; is a carbohydrate derivative transport
Child terms with annotated genes: purine nucleotide-sugar transmembrane transport (2); pyrimidine nucleotide-sugar transmembrane transport (7)
